Transcription factor: Arid5b (AT-rich interaction domain 5B)
Species: Mus musculus
Database: DoRothEA, low-confidence levels D and E
Confidence scale: A (highest, curated) to E (lowest, predicted from motifs or co-expression)

Confidence E, positive mode of regulation (731):
Hbb-y, Tceal8, Mapk8, Creb5, Kctd10, Gzmc, Nup98, Osmr, Fosl2, Robo1, Apol11b, Guf1, Gnal, Wnk1, Klk6, Larp4, Plscr5, Cebpd, Depp1, Clec2d, Cdc7, Tbc1d5, Muc4, Col4a1, Ano3,
Zfp36l2, Cachd1, Enox2, Xrcc4, Mrgpra3, Hsd11b2, Pde4d, Gfpt2, Kctd20, Marchf9, Foxo1, Steap4, Igsf3, Slc7a3, Abl2, Clec2g, Apol11a, Fbxo8, Tldc2, Nt5dc2, Bicc1, Emsy, Golph3, Slc19a2, Depdc1b,
Fndc3a, F9, Or4a77, Prxl2c, Acvr1, Tnfrsf1b, Epas1, Zfp217, Vgll3, Elf1, Lonrf1, Tcf25, Pds5b, Zfp78, Il6, Igf1, Insc, Ypel2, Kif22, Slc20a2, Mob3b, Hivep2, Draxin, Ehbp1, Ablim1,
Atp11b, Map3k8, C1ra, Nr4a3, Zbtb21, Chac2, Rnf19a, Lhfpl2, Cgrrf1, Phtf1, Or4a71, Vps41, Crem, Cfap57, Fam169a, Marchf3, Tcf4, Apoc2, Coq9, Hrh1, Ncoa7, Adamts3, Qrfprl, Pdgfra, Phlpp1,
Pxdc1, Dgka, Ndufc2, Mapk1ip1l, Pakap, Ccdc124, Ebf1, Tor2a, Unc50, Vezf1, Prss2, Fxyd7, Prss3, Tes, Eid2, Phf8, Aifm1, Cnn3, Plscr1l1, Rpl32, Mafk, Ptpn6, Tsen15, Ifi213, Zfp212,
Gpr50, Nvl, Thbs1, Wtap, Gimap4, Zeb1, Apol10b, Jak2, BC005624, Usp53, Gpr183, Thsd4, Nxf1, Mrgprb8, Gja10, Pnpla8, Arid5a, Mrgpra4, Abcb8, Sin3a, Rlf, Bach1, C1s1, Bhmt, Prlh,
Taf1, Adamts1, Dyrk3, Lpp, Ift38, Spry2, Kat6a, Diablo, Tmem45b, Hdac9, Pcm1, Neb, Rev3l, Slc16a10, B3galt1, Tarbp2, Itprip, Msantd3, Prps2, Ticrr, Tpm4, Etf1, Gabrr1, Card10, Plscr1,
B4galt1, H2-Ab1, Klf9, Setd1b, Tlr4, Hipk3, Syne2, Npc1, Kansl2, Hdhd3, Rere, Maff, Akap12, Gltpd2, Abcc9, Mrgprb4, Tshz2, Prss1, Pfdn5, Il19, Amigo2, Zhx3, Mttp, Stom, Mrgpra2b,
Mansc1, Bcl6, Nr2f6, Mrgpra6, Map4, Kcnj2, Atp6ap1l, Slc4a10, Dmbt1, Dip2b, Scrib, Ndufs3, Ppp1r16a, Ergic2, Got2, Ifi214, Aldoc, Syt5, Rcor3, Sftpc, Stx12, Flnc, Rnd3, Chd6, Try5,
Nudt16l1, Mcrip2, Dnah9, Tgfbr3, Tbc1d15, Slc39a14, Gal3st3, Ago2, Dennd5b, Tab2, Iffo1, Usp28, Mrgprx1, Pfkfb2, Dedd, Foxa1, Zfp787, Grip1, Aldh1b1, Gdf5, Gzmb, Tcp11l1, Ybx3, Cenpp, Rmp64,
Mrps33, Tsc22d2, Ppargc1b, Mvk, Ctdspl2, Mrgprx2, Kmt2c, Plscr2, Fgfr1, Eif2ak3, Avpr1a, Fbxo32, Csgalnact2, Prr16, Nnmt, A1cf, Gprc5b, Slc35a1, Synrg, Dbh, Synpo2, Glipr1, Foxh1, Antxr2, Axl,
C3, Nap1l1, Sh3rf1, Rap1b, Akap8l, Ankrd33b, Cdr2, Eps8, Hsd17b10, Rtl5, Slc4a7, Cntrl, Etl4, Cyb561d2, Krtap3-1, Or4a68, 9930012K11Rik, Trip12, Dcc, Mrps34, Ciart, Sult3a1, Mtif2, Mcrs1, Ttc19,
Phlda1, Tcf15, Ubap2, Phldb2, C9orf72, Klf6, Ptgs2, Ifi208, Fuca2, Paqr8, Nup188, Eny2, Pradc1, Kpna6, Rsf1, Ptpa, Snx9, Spata13, Itpr1, Nup93, Slc2a10, Arhgef7, Ttc5, Mgat4d, Edaradd,
Atp11c, G6pc3, Exoc5, Dnmbp, Gem, Lrrc8c, Timm9, Sp2, Shbg, Ppp1r12b, Qrfpr, C1s2, Ncapg, Apol9a, Rassf1, Or4a74, Dolpp1, Mthfd2, Scap, Rab8b, Sav1, Trmt10a, Dnajb4, Nup153, Atm,
Mbd6, Crtc3, Ghr, Vapa, Rilpl2, Cblb, Pnrc1, Vcam1, BC055324, Plekhg1, Zfand5, Mmab, Cul2, Or4a69, Ybx2, Usp43, Rhbdd3, Ubqln1, Sdc4, Ptger2, Ssna1, Ocrl, Cnpy3, Clasp1, Cep131,
Clec2i, Akap13, Dst, Samd8, Uqcc2, Man2a1, Epb41l3, Spry1, Uqcr10, Mroh2a, Atp6v1g3, Pcsk1, Rab31, Rhou, Foxc1, Or4a79, Fst, Ccdc88c, Ndufa6, Cdc37l1, Atp7b, Lias, Bcr, Slc17a3, Padi1,
Tenm2, Esd, Lgals8, Srgn, Rab21, Fryl, Bloc1s6, Necab1, Ecm2, Elmo2, Peli1, Mbnl1, Coa5, Tmco6, Lgi4, Phc2, Mrgpra1, Or4a81, Nrbp1, Pum1, Tmem225, Ppp2r2a, Pdlim1, Nfkbid, Itga1,
Npat, Ipcef1, Itsn1, Or4a75, Cyria, Cdc5l, Spc25, Apol10a, Heca, Cflar, Fgf7, Emb, Lrch3, Nr2c2, Gtf2h2, Tgfb3, Polr1e, Gbp2, Btg1, Mapk1ip1, Acsl4, Tmem231, Aldh7a1, Klf7, Arih1,
Nod2, Pth2r, Ell2, Mrgprb3, Esyt2, Ston1, Hip1r, Med11, Hgh1, Tmem181a, Hyou1, Cpne2, Tmem223, Ccdc106, Golgb1, Ubash3a, Cldn10, Ccdc187, Cluh, Irs2, Prkar1a, Abl1, Spsb1, Lpar1, Zfp629,
Rnf122, Maml2, Mrgpra9, Chd1, Pid1, Zfp608, Cd53, Fbxl9, Ripk2, Cds2, Fbxw10, Rab29, Mark3, Serping1, Or51t4, Alox5ap, Rbms1, Elac2, Nol8, Osr2, Itgam, Slc9b2, Dmd, Clec2h, Yap1,
Dlc1, Lyzl6, Sdcbp, Aspa, Adora1, Tmtc1, Gna13, Sult3a2, Hmgxb3, Gpr174, Lrch1, Clip4, Sv2c, Jam3, Plekho2, Crim1, Il6st, Usp32, Myc, Krt23, Ubap1l, Gtf3c5, Itga7, Ywhah, Atp10b,
Mtnr1b, Trpm8, Rab7b, Txlng, Ppp2r5a, Cdh16, Rubcnl, Mcl1, C1rb, Dcp1a, Cracd, Swap70, Esrrg, Map3k5, Wbp1l, Upf1, Filip1l, Picalm, Spart, Ubap1, Fcgrt, Bcl10, Nadk2, Syt8, Fastk,
Wwp2, Il2rg, Prps1, Far2, Meiob, Cpeb4, Hpse, Mlxip, Mycbp, Ubl4a, Ccdc71l, Sh3bp5, Mtrf1, Tshb, Gtf3c3, Acbd4, Shisa5, Rangap1, Pml, Hrob, Fgd4, Dusp16, Imp3, Sash1, Pla2g6,
Chsy1, Magee2, Evl, Pip4k2a, Gbp2b, Btg2, Gjd4, Dse, Susd6, Simc1, Gabarapl1, Kif13a, Ptpn12, Asap1, Evi5l, Gadd45a, Ube2w, Hnrnpm, Zfyve28, Tnfaip3, Nfil3, Il15ra, Slc1a3, Mcat, Xpc,
Il1r1, Fndc3b, Ndrg1, Prrx1, Foxo3, Cfap99, Ubr4, Fgr, Stk38l, Mrgprb1, Ifng, Crebzf, Ets1, Mrgprb5, Il1b, Tmf1, Camsap2, Rbm7, Mrgprb2, Sult5a1, Plxdc2, Zp2, Satb1, Tmem40, Vmp1,
Sod2, Ndufs4, Plk5, Cdk8, Slc38a2, Prps1l3, Ssrp1, Zbtb10, Adgrv1, Musk, Eml5, Galnt1, Lats2, Abca1, Slc22a17, Elovl5, Rlim, Ccnl2, Clec2e, Ahr, Cdh4, Rita1, Ccdc68, Or4a72, Il16,
Mast4, Apol9b, Ylpm1, Kdm5a, Pdk3, 5031439G07Rik, Peli2, Atp9a, Tnfaip8, Coa3, Phf20, Pla2g5, Csf3r, Tacc1, Smad4, Tgfbrap1, Kbtbd2, Smg6, Frmd7, Ppfia1, Rasgef1b, Sash3, Serpinb11, Trim39, Ccr5,
Dcun1d3, Rhox13, Try10, Mok, Abi1, Ugcg, Sac3d1, Bkgd, 2310061I04Rik, Anks6, Hbp1, Taf6l, Mia2, Ednrb, Ube2h, Macroh2a2, Parp11, Mybph, Try4, Nr2c1, Sertad1, Coq4, Txndc9, Or4a70, Vtcn1,
Mrgpra2a, Intu, Nhsl2, Nrn1, Pard3, Arhgap9, Dennd4a, Cldnd1, Adgrf4, Dlec1, Chmp1b, Ambra1, Uap1, Txlnb, Cdv3, Ranbp9, Rabac1, Ppp1r15a, Steap2, Errfi1, Hgf, Polr2b, Pik3ca, Fyn, Synpo2l,
Nsd1, Tnni1, Phf20l1, Lmcd1, Aff4, Ube2d3
